Curated Gene Ontology annotations of one organism
Evidence codes: ISS sequence or structural similarity

mitochondrial inner membrane (cellular component, GO:0005743)
- MT-CYB (Cytochrome b): located in, ISS

Organism: Suncus stoliczkanus
